Adipocytes, Mesentery
Mus musculus, singleCellBase

Subtypes: Adipose mesenchymal cells and precursors
Papers: Peripheral PDGFRalphagp38 mesenchymal cells support the differentiation of fetal liver-derived ILC2
Tissue: Mesentery

Markers, PMID 29728440 (1):
Pdgfra
